Gene list: TG(20:4(5Z,8Z,11Z,14Z)/20:1(11Z)/22:4(7Z,10Z,13Z,16Z))
Species: Homo sapiens
Database: Harmonizome dataset HMDB Metabolites of Enzymes
Link: http://www.hmdb.ca/metabolites/HMDB54135
Set type: metabolite
Association: protein-metabolite associations by manual literature curation
Measurement: association by literature curation

Genes (34):
APOB, APOA5, PLB1, LIPF, LIPC, CEL, CD36, DGAT1, MOGAT1, APOC3, CPT1B, PNLIPRP2, APOA4, APOA1, CES1, MOGAT3, MOGAT2, PNPLA4, LIPE, PNLIPRP1, PNPLA3, LIPG, CETP, DGAT2, PNLIP,
LIPA, P4HB, LPL, CPT1A, CPT2, MGLL, APOE, MTTP, SLC27A1
